# Derlin-1 retrotranslocation complex

Organism: Macaca mulatta
Source: Gene Ontology annotations
Aspect: cellular component
Evidence codes: IBA biological aspect of ancestor; IEA electronic annotation

A protein complex that functions in the retrotranslocation step of ERAD (ER-associated protein degradation), and includes at its core Derlin-1 oligomers forming a retrotranslocation channel.

Genes annotated directly (1):
- RNF139 (ring finger protein 139): part of, IBA; IEA

Genes annotated directly: part of, IEA (6):
- SYVN1 (synoviolin 1)
- AMFR (autocrine motility factor receptor)
- DERL1 (derlin 1)
- SEL1L (SEL1L adaptor subunit of ERAD E3 ubiquitin ligase)
- HM13 (histocompatibility minor 13)
- VCP (valosin containing protein)

Identifier: GO:0036513
Synonyms: Derlin-1 complex; Derlin-1 protein dislocation complex; Derlin-1 retro-translocation complex; Derlin-1 retrotranslocon; ERAD protein dislocation complex
Parent terms: is a membrane protein complex; is a endoplasmic reticulum protein-containing complex; part of endoplasmic reticulum membrane
